Organism: Homo sapiens
Source: Harmonizome dataset GO Biological Process Annotations 2025
Set type: biological process
Association: gene-biological process associations from curated gene annotations
Measurement: association by literature curation

Genes (27):
CKAP5, CPAP, FGF13, HDGFL3, KATNB1, KIF14, KIF18A, KIF18B, KIF24, KIF2A, KIF2B, KIF2C, MAP4, MAP7D3, MAPT, NCKAP5, NCKAP5L, PDZD2, STMN1, STMN2, STMN3, STMN4, TPPP, TPPP2, TPPP3,
TRPV4, ZNF207

Set: microtubule polymerization or depolymerization
Assembly or disassembly of microtubules by the addition or removal of tubulin heterodimers from a microtubule. (Gene Ontology, GO_0031109)
Link: http://amigo.geneontology.org/amigo/term/GO:0031109
